Structure: metacarpal-phalangeal joint
Species: Mus musculus
Database: Alliance of Genome Resources curated wild-type expression
Identifier: EMAPA:19302
Parent terms: is a hand joint; part of hand
Aspect: anatomical structure

Genes expressed here (3):
- Gdf5 (growth differentiation factor 5): (TS23, RNA in situ) PMID:33347679; (TS23, RNA in situ) PMID:30225906; 1 more
- Robo2 (roundabout guidance receptor 2): (TS22, RNA in situ) PMID:33347679
- Robo1 (roundabout guidance receptor 1): (TS23, RNA in situ) PMID:33347679
